Cell type: leaf, leaf
Species: Oryza sativa
Database: Plant Cell Marker DataBase
Plant Ontology: PO:0025034
Tissue: leaf

Markers, bulk rna-seq evidence (40):
LOC107276046, LOC107276663, LOC107279337, LOC4325750, LOC4328603, LOC4332607, LOC4332608, LOC4332831, LOC4333667, LOC4335374, LOC4340801, LOC4341276, LOC4342862, LOC4344780, LOC4351985, LOC4352177, LOC4352852, LOC_Os01g24770, LOC_Os09g04360, LOC_Os09g04370, LOC_Os09g04380, LOC_Os09g07180, LOC_Os12g13350, LOC_Os12g27220, Os01g0145900,
Os01g0444100, Os01g0543600, Os01g0647200, Os03g0293700, Os03g0347900, Os06g0230000, Os06g0267900, Os06g0294950, Os06g0581701, Os10g0195250, Os11g0262600, Os12g0236250, Os12g0438250, OsFRO2, OsSWEET7d
